PhyR/EcfG-1 iModulon
Bradyrhizobium diazoefficiens USDA 110, iModulonDB, dataset modulome

Regulator: PhyR
Function: Multiple stress
Category: Stress
Overlap with the known regulon: precision 31%, recall 100%
Method: independent component analysis of an RNA expression compendium
Expression variance explained: 1.11%

Member genes:
- bsr7643
- bll7790
- bll2599
- blr2753
- blr5264
- bll0324
- bll2598
- bll7795
- bsl2602
- bll2537
- bsl5034
- bsr5508
- bll0322
- bll0006
- bsr6466
- bll4289
- bll4168
- bll3764
- blr2603
- bsl0950
- bsl7432
- bsr7662
- bsr7796
- bsl1473
- bsr1472
- blr7706
- bll3421
- blr2755
- bsr0520
- blr5214
- bll6764
- blr6774
- bll7644
- bsl5035
- blr7797
- bsl4767
- bll8038
- blr7475
- blr8191
- bll0419
- bll4293
- bll0361
- blr0012
- bll7642
- blr7651
- bll5324
- blr0536
- bll0015
- bll3765
- blr7887
- bsl1405
- bsl4407
- blr1496
- bll1467
- bll7342
- bsr7049
- blr2177
- bsr3833
- blr6172
- bll7374
- blr7712
- bll2176
- bll1465
- bll1466
- bll2752
- blr4223
- bsl2782
- bll5204
- bsr7048
- bsl1312
- bll8057
- bsl2407
- blr6123
- bll6993
- bsr7764
- bsr4408
- bsl1363
- bll5866
- bll8026
- blr5502
- bll2851
- bsr2400
- blr5769
- blr5341
- bsl2596
- blr6637
- bll7658
- bsr5526
- bsl6119
- bll8054
- bsl6560
- blr5580
- bll8048
- bll6854
- bll6467
- bll2600
- bll6649
- blr5120
- blr4214
- bsr4235
- bll2849
- bsr7564
- blr5554
- blr1468
- blr8022
- blr1469
- blr4375
- bll5205
- blr4100
- bsr5670
- blr0325
- bsr2797
- bsl4569
- blr8063
- blr3169
- blr6772
